# bicarbonate channel activity

Organism: Sus scrofa
Source: Gene Ontology annotations
Aspect: molecular function
Evidence codes: IEA electronic annotation; ISS sequence or structural similarity

Enables the energy-independent facilitated diffusion of bicarbonate through a transmembrane aqueous pore or channel.

Genes annotated directly (3):
- BEST2 (bestrophin 2): enables, IEA
- BEST4 (bestrophin 4): enables, IEA
- BEST1 (bestrophin 1): enables, IEA; ISS

Identifier: GO:0160133
Synonyms: hydrogencarbonate channel activity
Parent terms: is a bicarbonate transmembrane transporter activity; is a channel activity
